Organism: Homo sapiens
Source: Harmonizome dataset TargetScan Predicted Conserved microRNA Targets
Set type: microRNA
Association: target gene-microRNA associations predicted using conserved miRNA seed sequences
Measurement: association by computational motif search

Genes (97):
- STX18 (syntaxin 18)
- CCBE1 (collagen and calcium binding EGF domains 1)
- TMED5 (transmembrane p24 trafficking protein 5)
- FAAH (fatty acid amide hydrolase)
- TMEM165 (transmembrane protein 165)
- MYOZ1 (myozenin 1)
- CILK1 (ciliogenesis associated kinase 1)
- GAS2 (growth arrest specific 2)
- IMPG1 (interphotoreceptor matrix proteoglycan 1)
- ARL1 (ARF like GTPase 1)
- BMP3 (bone morphogenetic protein 3)
- DCUN1D1 (defective in cullin neddylation 1 domain containing 1)
- FKBP11 (FKBP prolyl isomerase 11)
- RBMS3 (RNA binding motif single stranded interacting protein 3)
- LHX1 (LIM homeobox 1)
- CALM2 (calmodulin 2)
- RAI1 (retinoic acid induced 1)
- TOP2A (DNA topoisomerase II alpha)
- CPEB3 (cytoplasmic polyadenylation element binding protein 3)
- HMGCS1 (3-hydroxy-3-methylglutaryl-CoA synthase 1)
- STIM2 (stromal interaction molecule 2)
- TENT5B (terminal nucleotidyltransferase 5B)
- CASK (calcium/calmodulin dependent serine protein kinase)
- RNPS1 (RNA binding protein with serine rich domain 1)
- TCF21 (transcription factor 21)
- LNPK (lunapark, ER junction formation factor)
- ANTXR1 (ANTXR cell adhesion molecule 1)
- ITK (IL2 inducible T cell kinase)
- BDNF (brain derived neurotrophic factor)
- GABPA (GA binding protein transcription factor subunit alpha)
- PPP1R7 (protein phosphatase 1 regulatory subunit 7)
- HNRNPA0 (heterogeneous nuclear ribonucleoprotein A0)
- SHOC2 (SHOC2 leucine rich repeat scaffold protein)
- DCTN5 (dynactin subunit 5)
- GRIK2 (glutamate ionotropic receptor kainate type subunit 2)
- FAM219A (family with sequence similarity 219 member A)
- UBE2D2 (ubiquitin conjugating enzyme E2 D2)
- NFAT5 (nuclear factor of activated T cells 5)
- RPL15 (ribosomal protein L15)
- PCBP2 (poly(rC) binding protein 2)
- CUX1 (cut like homeobox 1)
- SLC1A2 (solute carrier family 1 member 2)
- PARP16 (poly(ADP-ribose) polymerase family member 16)
- LSM12 (LSM12 homolog)
- CSF1R (colony stimulating factor 1 receptor)
- DLG2 (discs large MAGUK scaffold protein 2)
- HOXA3 (homeobox A3)
- SAMD12 (sterile alpha motif domain containing 12)
- CLK4 (CDC like kinase 4)
- STN1 (STN1 subunit of CST complex)
- SH2B3 (SH2B adaptor protein 3)
- NFIB (nuclear factor I B)
- FOXJ3 (forkhead box J3)
- TENM2 (teneurin transmembrane protein 2)
- SARNP (SAP domain containing ribonucleoprotein)
- MECP2 (methyl-CpG binding protein 2)
- SMIM12 (small integral membrane protein 12)
- FOXP2 (forkhead box P2)
- PDS5A (PDS5 cohesin associated factor A)
- NOVA1 (NOVA alternative splicing regulator 1)
- ARHGEF4 (Rho guanine nucleotide exchange factor 4)
- RBM19 (RNA binding motif protein 19)
- CALM1 (calmodulin 1)
- WTAP (WT1 associated protein)
- KMT5A (lysine methyltransferase 5A)
- THRB (thyroid hormone receptor beta)
- NMNAT2 (nicotinamide nucleotide adenylyltransferase 2)
- STK4 (serine/threonine kinase 4)
- FGD1 (FYVE, RhoGEF and PH domain containing 1)
- PTPRS (protein tyrosine phosphatase receptor type S)
- VAPB (VAMP associated protein B and C)
- SMIM21 (small integral membrane protein 21)
- LUC7L3 (LUC7 like 3 pre-mRNA splicing factor)
- GPAT4 (glycerol-3-phosphate acyltransferase 4)
- THSD7A (thrombospondin type 1 domain containing 7A)
- CELF2 (CUGBP Elav-like family member 2)
- PEG3 (paternally expressed 3)
- SPEG (striated muscle enriched protein kinase)
- RBM14 (RNA binding motif protein 14)
- DCUN1D3 (defective in cullin neddylation 1 domain containing 3)
- NEGR1 (neuronal growth regulator 1)
- TANC2 (tetratricopeptide repeat, ankyrin repeat and coiled-coil containing 2)
- UBASH3B (ubiquitin associated and SH3 domain containing B)
- CPEB2 (cytoplasmic polyadenylation element binding protein 2)
- ALG9 (ALG9 alpha-1,2-mannosyltransferase)
- RTKN2 (rhotekin 2)
- CCNT2 (cyclin T2)
- PRKCA (protein kinase C alpha)
- DSC3 (desmocollin 3)
- HIC2 (HIC ZBTB transcriptional repressor 2)
- FNBP1 (formin binding protein 1)
- SLC38A1 (solute carrier family 38 member 1)
- RC3H1 (ring finger and CCCH-type domains 1)
- SLC5A12 (solute carrier family 5 member 12)
- BTBD9 (BTB domain containing 9)
- GDAP2 (ganglioside induced differentiation associated protein 2)
- HNRNPA3 (heterogeneous nuclear ribonucleoprotein A3)

Gene set: hsa-miR-943
microRNA 943. microRNAs (miRNAs) are short (20-24 nt) non-coding RNAs that are involved in post-transcriptional regulation of gene expression in multicellular organisms by affecting both the stability and translation of mRNAs. miRNAs are transcribed by RNA polymerase II as part of capped and polyadenylated primary transcripts (pri-miRNAs) that can be either protein-coding or non-coding. The primary transcript is cleaved by the Drosha ribonuclease III enzyme to produce an approximately 70-nt stem-loop precursor miRNA (pre-miRNA), which is further cleaved by the cytoplasmic Dicer ribonuclease to generate the mature miRNA and antisense miRNA star (miRNA*) products. The mature miRNA is incorporated into a RNA-induced silencing complex (RISC), which recognizes target mRNAs through imperfect base pairing with the miRNA and most commonly results in translational inhibition or destabilization of the target mRNA. The RefSeq represents the predicted microRNA stem-loop. [provided by RefSeq, Sep 2009] (NCBI Entrez Gene Database, 100126332)
Link: http://www.targetscan.org/cgi-bin/targetscan/vert_70/targetscan.cgi?mirg=hsa-miR-943
